Organism: Homo sapiens
Source: miEAA, GO Annotations indirect mature

microRNAs (10):
hsa-miR-101-3p, hsa-miR-17-3p, hsa-miR-30b-5p, hsa-miR-3120-3p, hsa-miR-324-5p, hsa-miR-335-5p, hsa-miR-342-3p, hsa-miR-377-3p, hsa-miR-603, hsa-miR-8485

microRNA set: nuclear progesterone receptor binding (GO:0033142)
